GO term: UDP-N-acetylmuramoylalanyl-D-glutamyl-2,6-diaminopimelate-D-alanyl-D-alanine ligase activity
Species: Pseudomonas aeruginosa PAO1
Database: Gene Ontology annotations
Description: Catalysis of the reaction: ATP + UDP-N-acetylmuramoyl-L-alanyl-D-glutamyl-meso-2,6-diaminoheptanedioate + D-alanyl-D-alanine = ADP + phosphate + UDP-N-acetylmuramoyl-L-alanyl-D-glutamyl-6-carboxy-L-lysyl-D-alanyl-D-alanine.
Identifier: GO:0008766
Parent terms: is a acid-amino acid ligase activity
Aspect: molecular function
Evidence codes: IBA biological aspect of ancestor; IEA electronic annotation

Genes annotated directly (1):
- murF (UDP-N-acetylmuramoyl-tripeptide--D-alanyl-D-alanine ligase): enables, IBA; IEA
